# tyrosyl-DNA phosphodiesterase activity

Organism: Homo sapiens
Source: Gene Ontology annotations
Aspect: molecular function
Evidence codes: IEA electronic annotation

Catalysis of the hydrolysis of phosphotyrosyl groups formed as covalent intermediates (in DNA backbone breakage) between a DNA topoisomerase and DNA.

Genes annotated directly (1):
- TDP2 (tyrosyl-DNA phosphodiesterase 2): enables, IEA

Further genes annotated to more specific terms (1):
TDP1

Identifier: GO:0070259
Parent terms: is a phosphoric diester hydrolase activity; is a catalytic activity, acting on DNA
Child terms with annotated genes: 3'-tyrosyl-DNA phosphodiesterase activity (1); 5'-tyrosyl-DNA phosphodiesterase activity (1)
